Organism: Gallus gallus
Source: Gene Ontology annotations
Aspect: biological process
Evidence codes: IMP mutant phenotype

Genes annotated directly (1):
- WNT11 (Wnt family member 11): involved in, IMP (results in development of feather) PMID:24671096

Further genes annotated to more specific terms (26):
- A0A8V0ZWL3
- AFF3 (AF4/FMR2 family member 3)
- CACNA1C (calcium voltage-gated channel subunit alpha1 C)
- CTNNB1 (catenin beta 1)
- ECE1 (endothelin converting enzyme 1)
- FGF8 (fibroblast growth factor 8)
- HDAC1 (histone deacetylase 1)
- IHH (indian hedgehog)
- INTU (inturned planar cell polarity protein)
- MAP3K20 (mitogen-activated protein kinase kinase kinase 20)
- MSX1 (msh homeobox 1)
- NOG (noggin)
- OSR1 (odd-skipped related transciption factor 1)
- PITX2 (paired like homeodomain 2)
- PRICKLE1 (prickle planar cell polarity protein 1)
- SALL1 (spalt like transcription factor 1)
- SHH (sonic hedgehog)
- SP8 (Sp8 transcription factor)
- TBX2 (T-box transcription factor 2)
- TBX3 (T-box transcription factor 3)
- TBX5 (T-box 5)
- TGFB2 (transforming growth factor beta 2)
- TWIST1 (twist family bHLH transcription factor 1)
- WDPCP (WD repeat containing planar cell polarity effector)
- WNT2B (Wnt family member 2B)
- WNT8A (Wnt family member 8A)

GO term: embryonic appendage morphogenesis
The process, occurring in the embryo, by which the anatomical structures of the appendage are generated and organized. An appendage is an organ or part that is attached to the trunk of an organism, such as a limb or a branch.
Identifier: GO:0035113
Parent terms: is a appendage morphogenesis; is a embryonic morphogenesis
Child terms with annotated genes: embryonic limb morphogenesis (26)
